# C34B4.2 (Fork-head domain-containing protein)

Organism: Caenorhabditis elegans
Source: GTRD 18.06
Method: at least one ChIP-seq meta-cluster of the factor in the promoter, -1000 to +100 bp from the transcription start site

Bound genes (3):
Y82E9BR.27, Y82E9BR.3, Y82E9BR.30
